Relations of Homo sapiens RDH10 in curated interaction databases, through Pathway Commons

RDH10 interacts with ACSF2 (IntAct/BioGRID) [PMID 32296183]; ANLN (BioGRID) [PMID 31586073]; DDA1 (IntAct/BioGRID) [PMID 32296183]; ELAVL1 (BioGRID) [PMID 19322201]; ERGIC1 (IntAct/BioGRID) [PMID 27173435]; GAD2 (IntAct/BioGRID) [PMID 32296183]; GP9 (BioGRID) [PMID 33961781]; HNRNPL (BioGRID) [PMID 28611215]; MORC3 (IntAct/BioGRID) [PMID 26496610]; PIGH (BioGRID) [PMID 33961781]; PTEN (IntAct) [PMID 34591642]; RAB39A (IntAct/BioGRID) [PMID 27173435]; RAF1 (BioGRID) [PMID 36244648]; RMDN2 (IntAct/BioGRID) [PMID 32296183]; TOP3B (BioGRID) [PMID 35748872]; TRIM67 (BioGRID) [PMID 36215168]; ZDHHC5 (IntAct) [PMID 31402609].